Relations of Homo sapiens LDOC1 in MSigDB transcription factor motif sets, through Pathway Commons

LDOC1 has its expression controlled by ELK1; FOXL1; GABPA; GABPB2; KAT2B; LEF1; ZEB1.